Microbotryum lychnidis-dioicae p1A1 Lamole: curated Gene Ontology annotations
Source: UniProt-GOA
Evidence codes: IPI physical interaction

protein binding (molecular function, GO:0005515)
- U5H305 (Uncharacterized protein): enables, IPI with UniProtKB:Q9LEX1 PMID:29165363
